Organism: Homo sapiens
Source: ChEA3 tissue library, urinary
Content: genes co-expressed with the factor in samples of this tissue

Co-expressed genes (300):
RP11-667F9.1, OR5B15P, RP11-109E12.4, OR4K1, AC104057.1, SLC20A1P3, TACR3, SUN5, RP11-73B2.3, GAD2, NMS, DUX4L29, MTND6P10, RIMS1, DUX4L34, OR52Z1, RARRES2P7, TBC1D28, AC144838.2, IGHVII-51-2, RP11-483E23.2, DUX4L19, AC010141.6, C10orf120, OR4M1,
DUX4L31, H2BC4, RP11-63N3.2, H1-2, KRTAP4-16, FAM166AP6, IGLVVI-22-1, DUX4L26, AC003958.6, ABCD1P2, COL11A2P1, CT476828.20, ALOX15P2, PRNT, CCER1, OR10G6, RP11-323C15.1, H4C3, OR10J9P, RP11-492C2.1, DUX4L33, MROH5, OR4K5, DUX4L25, CT476828.21,
CT476828.5, RP11-285M22.2, TLR12P, H4C11, ZACNP1, CSHL1, RP11-707O23.5, RP11-19P22.7, ARAFP2, OR7C2, SPATA31E3P, RP11-643N23.1, AC006335.6, CDC27P1, NDP, IGKV2-23, CCZ1B, CTB-159G17.4, YY1AP1, RP11-460E7.8, MAS1LP2, FAM114A2, DPY19L1P2, MZB1, RP11-506B6.5,
RP11-1081L13.5, DUX4L16, KLK4, ZNF208, CEP70, RP11-613E4.5, AC079395.1, H2AC21, RP11-432M8.15, OR4A15, MAS1LP1, SLC38A9, ZAN, KRTAP5-3, COL24A1, CHEK2P2, H4C5, H2AC6, SIGLEC20P, OR5AP2, ZNF609, C1QL1P1, RP11-944L7.6, UAP1L1, NDRG3,
NIP7P1, NOX5, ROCK1P1, GRM4, RP11-483E23.9, IGHVII-49-1, TSPY2, GTF2IP13, AC144838.3, DUX4L18, GALNT17, PLA2G3, RP11-321E2.2, DMRTB1, IRX1P1, EFCAB12, TPST1, OR6C71P, POM121L12, SLC29A4P2, CCDC126, CH507-254M2.6, RP11-688D15.2, FBXW7, OR9M1P,
REXO1L2P, RP11-182E14.1, RAB37, FGGY, FBXW4, UBXN7, MARK2P14, OR4K6P, CROCC2, CU104787.1, TULP1, OR14C36, AC079355.1, RP11-404F10.5, PRSS58, RP11-149F8.4, RP11-21I4.2, IGKV2-19, TRIM77BP, CAPS2, CIMAP1A, ACTRT2, C3P1, RP11-822E23.6, EXOSC1,
CDYL, AC005086.3, FANCL, TBC1D3P5, ARHGAP10, LL0XNC01-16G2.1, RP11-790I12.4, RHBDD1, GU182352.1, AC079325.5, ANO4, DUX4L17, EML2, NEFHP1, OR51L1, FAM47DP, ARHGAP12, GREP1, DUSP2, FOXI2, H4C16, RP13-279N23.2, TBC1D21, GOLGA6D, C12orf60,
GRK1, RP11-670N15.2, METTL25, FTLP19, H4C4, H4C2, RP11-277J24.1, DNM1P34, CLNK, ANHX, CTD-2336O2.2, UGT2B25P, CHMP1B2P, CH507-254M2.5, RP11-432M8.5, SMTNL1, AC000111.5, STK39, PRR20A, PRR20B, PRR20D, PRR20E, IGHVII-53-1, AC062022.1, GALNTL6,
TMCC1, RARRES2P10, STAC2, ZNF500, BSNDP4, OR10C1, RP11-618I10.4, RELL1, H2AC20, SLC29A4P1, RCC2P5, FAM181B, PPEF2, MARK4, RP11-554D14.1, RP6-29D12.2, RP11-216M21.1, AC105443.2, MYLK3, AC008984.5, CCDC63, SPATA31B1P, EFCAB13, RP11-147B8.4, SLC17A7,
REXO1L1P, ADCY2, PRMT7, MED15P1, RP11-618I10.2, TMEM255A, RP11-362I1.2, SEC14L5, SFMBT2, RP11-498M14.2, EFCAB8, PRR20C, H4C8, CNGA2, OR5F1, CDY20P, ADGRB3, WDR87, SLC20A1P1, DEFB116, SAPCD2P2, ATP6V1G3, SLC2A14, RP11-114H24.2, CRACR2B,
C16orf96, UGT2B28, H1-3, OTUD7A, TMEM38A, ARAP1, CFD, WIPI1, CATSPER4, RLN3, FAM13B, SPCS1, HTR3C, UIMC1, DPPA3, OTOG, RP11-404K5.2, LL22NC03-22A12.9, SUCLG2P4, CNGA3, OR4Q3, RP11-408E5.6, DMRT2, PHF7, SERPINA13P,
RP4-791K14.2, C4orf50, ZNF471, ZSWIM1, SFTPB, LCN8, RP11-358N4.6, OR8K3, AC110754.3, DNM1P47, KCNH4, PDE1C, CFTR, TMBIM7P, PTPN5, UBE2QL1, STK3, NOBOX, SLC22A25, NUGGC, ANKAR, RCAN2, TRBV23OR9-2, CSMD2, SLC43A1

Transcription factor: DBX1 (developing brain homeobox 1)
